Organism: Pseudomonas aeruginosa PAO1
Source: iModulonDB, dataset precise364
Method: independent component analysis of an RNA expression compendium
Expression variance explained: 2.63%

Member genes:
- PA0380: sulfur carrier protein ThiS [Coenzyme transport and metabolism]
- PA0578: hypothetical protein [Function unknown]
- rpsU (PA0579): 30S ribosomal protein S21 [Translation, ribosomal structure and biogenesis]
- infA (PA2619): translation initiation factor IF-1 [Translation, ribosomal structure and biogenesis]
- PA2840: ATP-dependent RNA helicase [Nucleotide transport and metabolism]
- efp (PA2851): elongation factor P [Translation, ribosomal structure and biogenesis]
- PA2957: transcriptional regulator [Transcription]
- rpmF (PA2970): 50S ribosomal protein L32 [Translation, ribosomal structure and biogenesis]
- PA2971: hypothetical protein [Function unknown]
- rpsB (PA3656): 30S ribosomal protein S2 [Translation, ribosomal structure and biogenesis]
- rplS (PA3742): 50S ribosomal protein L19 [Translation, ribosomal structure and biogenesis]
- trmD (PA3743): tRNA (guanine-N(1)-)-methyltransferase [Translation, ribosomal structure and biogenesis]
- rimM (PA3744): ribosome maturation factor RimM [Translation, ribosomal structure and biogenesis]
- rpsP (PA3745): 30S ribosomal protein S16 [Translation, ribosomal structure and biogenesis]
- secE (PA4276): preprotein translocase subunit SecE [Intracellular trafficking, secretion, and vesicular transport]
- rpsI (PA4432): 30S ribosomal protein S9 [Translation, ribosomal structure and biogenesis]
- rplM (PA4433): 50S ribosomal protein L13 [Translation, ribosomal structure and biogenesis]
- mreB (PA4481): rod shape-determining protein MreB [Cell cycle control, cell division, chromosome partitioning]
- rpsT (PA4563): 30S ribosomal protein S20 [Translation, ribosomal structure and biogenesis]
- rpmA (PA4567): 50S ribosomal protein L27 [Translation, ribosomal structure and biogenesis]
- rplU (PA4568): 50S ribosomal protein L21 [Translation, ribosomal structure and biogenesis]
- ipk (PA4669): 4-diphosphocytidyl-2C-methyl-D-erythritol kinase [Nucleotide transport and metabolism]
- prs (PA4670): ribose-phosphate pyrophosphokinase [Nucleotide transport and metabolism]
- dksA (PA4723): suppressor protein DksA [Signal transduction mechanisms]
- PA4746: hypothetical protein [Function unknown]
- tpiA (PA4748): triosephosphate isomerase [Carbohydrate transport and metabolism]
- PA4826: hypothetical protein
- PA4852: hypothetical protein [Translation, ribosomal structure and biogenesis]
- fis (PA4853): Fis family transcriptional regulator [Transcription]
- rpsF (PA4935): 30S ribosomal protein S6 [Translation, ribosomal structure and biogenesis]
- PA5048: nuclease [Replication, recombination and repair]
- rpmE (PA5049): 50S ribosomal protein L31 [Translation, ribosomal structure and biogenesis]
- thiI (PA5118): thiamine biosynthesis protein ThiI [Coenzyme transport and metabolism]
- PA5286: hypothetical protein [Function unknown]
- cycB (PA5300): cytochrome C5 [Energy production and conversion]
- rpmG (PA5315): 50S ribosomal protein L33 [Translation, ribosomal structure and biogenesis]
- rpmB (PA5316): 50S ribosomal protein L28 [Translation, ribosomal structure and biogenesis]
- PA5406: hypothetical protein
- atpI (PA5561): ATP synthase subunit I [Energy production and conversion]
- rpmH (PA5570): 50S ribosomal protein L34 [Translation, ribosomal structure and biogenesis]

iModulon: Translational-3 iModulon
Category: Translational
